microRNA set: DNA conformation change (GO:0071103)
Species: Homo sapiens
Database: miEAA, GO Annotations indirect mature

microRNAs (66):
- hsa-let-7b-5p
- hsa-miR-1233-5p
- hsa-miR-125b-5p
- hsa-miR-130b-3p
- hsa-miR-149-5p
- hsa-miR-1537-5p
- hsa-miR-17-3p
- hsa-miR-185-3p
- hsa-miR-1908-5p
- hsa-miR-19b-3p
- hsa-miR-203a-3p
- hsa-miR-218-5p
- hsa-miR-221-5p
- hsa-miR-29a-3p
- hsa-miR-30a-5p
- hsa-miR-3173-3p
- hsa-miR-3184-5p
- hsa-miR-342-3p
- hsa-miR-3621
- hsa-miR-3622b-5p
- hsa-miR-423-5p
- hsa-miR-4300
- hsa-miR-4418
- hsa-miR-4492
- hsa-miR-4498
- hsa-miR-4508
- hsa-miR-4511
- hsa-miR-455-3p
- hsa-miR-4695-5p
- hsa-miR-4718
- hsa-miR-4720-5p
- hsa-miR-4723-5p
- hsa-miR-4779
- hsa-miR-4781-5p
- hsa-miR-4799-3p
- hsa-miR-484
- hsa-miR-4999-5p
- hsa-miR-5001-5p
- hsa-miR-5008-5p
- hsa-miR-509-3-5p
- hsa-miR-509-5p
- hsa-miR-548b-3p
- hsa-miR-5588-5p
- hsa-miR-5591-5p
- hsa-miR-5698
- hsa-miR-583
- hsa-miR-6090
- hsa-miR-663a
- hsa-miR-6726-5p
- hsa-miR-6778-5p
- hsa-miR-6787-5p
- hsa-miR-6802-5p
- hsa-miR-6815-5p
- hsa-miR-6825-5p
- hsa-miR-6827-5p
- hsa-miR-6865-5p
- hsa-miR-6870-5p
- hsa-miR-6891-5p
- hsa-miR-7106-5p
- hsa-miR-7111-5p
- hsa-miR-744-5p
- hsa-miR-762
- hsa-miR-765
- hsa-miR-7854-3p
- hsa-miR-8073
- hsa-miR-920
